PALB2 (Homo sapiens): relations recorded in MSigDB transcription factor motif sets

PALB2 has its expression controlled by AHR; ELK1; ETS1; ETV7; GABPA; GABPB1; GABPB2; NRF1.